# Golgi-associated vesicle (GO:0005798)

Organism: Caenorhabditis elegans
Source: WormEnrichr library Coexpression Predicted GO Cellular Component 2018
Set type: genes predicted for the term from their co-expression with genes already linked to it

Genes (120):
- ife-2 (Eukaryotic translation initiation factor 4E-2)
- nhr-49 (NR LBD domain-containing protein;Nuclear hormone receptor family member nhr-49)
- ptp-1 (Tyrosine-protein phosphatase 1)
- sax-3 (Protein sax-3)
- cnt-2 (Arf-GAP with ANK repeat and PH domain-containing protein cnt-2)
- cpt-4 (Choline/carnitine acyltransferase domain-containing protein)
- mls-2 (Homeobox protein mls-2)
- atf-2 (Transcription factor atf-2)
- ptc-3 (Protein patched homolog 3)
- Y105E8B.9 (Beta-glucuronidase)
- sph-1 (MARVEL domain-containing protein)
- sdpn-1 (SH3 domain-containing protein)
- madf-5 (Alcohol dehydrogenase transcription factor myb/sant-like protein)
- klc-2 (Kinesin light chain)
- pha-4 (Defective pharyngeal development protein 4)
- jmjd-3.1 (JmjC domain-containing protein;Lysine-specific demethylase jmjd-3.1)
- ebax-1 (SWIM-type domain-containing protein)
- mig-23 (Nucleoside-diphosphatase mig-23)
- apa-2 (AP-2 complex subunit alpha)
- hlh-14 (Helix-loop-helix protein 14)
- dpy-27 (Chromosome condensation protein dpy-27)
- unc-120 (Serum response factor homolog)
- pat-4 (Integrin-linked protein kinase homolog pat-4)
- ile-2 (L-type lectin-like domain-containing protein)
- lgc-27 (Neurotransmitter-gated ion-channel ligand-binding domain-containing protein)
- peb-1 (FLYWCH-type zinc finger-containing protein peb-1)
- tag-196 (Cathepsin F)
- dex-1 (Dendrite extension defective protein 1)
- mig-13 (Abnormal cell migration protein 13)
- tbx-2 (T-box protein 2)
- B0198.3 (Protein kinase domain-containing protein)
- elof-1 (Transcription elongation factor 1 homolog)
- mig-2 (Ras-related C3 botulinum toxin substrate 1;Signal recognition particle protein)
- dnj-7 (J domain-containing protein)
- chw-1 (CHp/Wrch Rho-like protein homolog)
- Y39G8B.1 (NADP-dependent oxidoreductase domain-containing protein)
- cav-1 (Caveolin;Caveolin-1)
- cni-1 (Protein cornichon homolog 1)
- cdh-3 (Cadherin-3)
- grh-1 (GRHL1/CP2 C-terminal domain-containing protein;Grainyhead-like protein 1 homolog;Grh/CP2 DB domain-containing protein)
- dyf-7 (Protein dyf-7)
- F19C6.2 (uncharacterized protein)
- syg-1 (Ig-like domain-containing protein;Synaptogenesis protein syg-1)
- rabr-1 (RAB family)
- F47B7.2 (Sulfhydryl oxidase)
- nhr-25 (Nuclear hormone receptor family member nhr-25)
- sor-1 (Sop-2-related protein 1)
- copz-1 (putative coatomer subunit zeta)
- cap-1 (F-actin-capping protein subunit alpha)
- mrpl-15 (Large ribosomal subunit protein uL15m)
- mgrn-1 (RING-type E3 ubiquitin transferase)
- pmk-3 (Mitogen-activated protein kinase pmk-3;mitogen-activated protein kinase)
- lgl-1 (Lethal giant larvae homologue 2 domain-containing protein)
- atg-16.2 (Autophagic-related protein 16.2)
- sucl-1 (Succinate--CoA ligase)
- ceh-20 (Homeobox protein ceh-20)
- blmp-1 (B lymphocyte-induced maturation protein 1 homolog)
- sup-37 (C2H2-type domain-containing protein)
- unc-6 (Netrin unc-6)
- hlb-1 (Liprin-beta homolog)
- eat-20 (Abnormal pharyngeal pumping eat-20)
- mlc-5 (Myosin-2 essential light chain)
- dhs-29 (NADP-retinol dehydrogenase)
- dlg-1 (Disks large homolog 1)
- dnj-27 (DnaJ homolog subfamily C member 10;Thioredoxin domain-containing protein)
- tsp-14 (Tetraspanin-14)
- hmg-1.2 (High mobility group protein 1.2)
- cytb-5.1 (Cytochrome b5)
- erd-2.1 (ER lumen protein-retaining receptor erd-2.1)
- amph-1 (Amphiphysin)
- sec-12 (WD_REPEATS_REGION domain-containing protein)
- ergi-3 (Endoplasmic reticulum-Golgi intermediate compartment protein 3)
- dpy-7 (Cuticle collagen dpy-7)
- tmed-4 (GOLD domain-containing protein)
- ced-10 (Ras-related protein ced-10)
- plpp-1.3 (Phosphatidic acid phosphatase type 2/haloperoxidase domain-containing protein)
- lgg-1 (Protein lgg-1)
- unc-130 (Forkhead box protein unc-130)
- syg-2 (Nephrin;Synaptogenesis protein syg-2)
- epn-1 (ENTH domain-containing protein)
- mua-3 (Transmembrane cell adhesion receptor mua-3)
- unc-84 (Nuclear migration and anchoring protein unc-84)
- cam-1 (Tyrosine-protein kinase receptor cam-1)
- hsp-3 (Heat shock 70 kDa protein C)
- R10E4.9 (Very-long-chain (3R)-3-hydroxyacyl-CoA dehydratase)
- hut-1 (UAA transporter)
- nsy-4 (Clc-like protein)
- pan-1 (P-granule-associated novel protein 1)
- sft-4 (Surfeit locus protein 4 homolog)
- rer-1 (Protein RER1 homolog)
- kin-32 (Inactive tyrosine-protein kinase kin-32)
- lon-3 (Cuticle collagen lon-3)
- ptrn-1 (Patronin (microtubule-binding protein) homolog)
- tsp-21 (Tetraspanin-21)
- dpy-19 (C-mannosyltransferase dpy-19)
- dre-1 (F-box domain-containing protein;F-box protein dre-1)
- unc-78 (Actin-interacting protein 1)
- rab-6.2 (Ras-related protein rab-6.2)
- sqt-1 (Cuticle collagen sqt-1)
- unc-5 (Netrin receptor unc-5)
- frm-2 (Moesin/ezrin/radixin homolog 1)
- ldb-1 (LIM domain-binding protein 1;LIM interaction domain-containing protein)
- myrf-2 (Myelin regulatory factor homolog 2, N-terminal)
- his-24 (Histone 24)
- tsp-9 (Tetraspanin)
- K02G10.5 (Solute carrier organic anion transporter family member)
- der-2 (Derlin-2)
- aco-1 (Cytoplasmic aconitate hydratase)
- sec-22 (Vesicle-trafficking protein SEC22b)
- pat-3 (Integrin beta pat-3)
- agxt-1 (Alanine--glyoxylate aminotransferase)
- ceh-6 (Homeobox protein ceh-6)
- yif-1 (Protein YIF1)
- ergi-1 (Endoplasmic reticulum-Golgi intermediate compartment protein 1)
- snx-27 (Sorting nexin-27)
- rnf-121 (E3 ubiquitin ligase rnf-121)
- somi-1 (Zinc finger protein somi-1)
- syd-2 (Liprin-alpha)
- gna-1 (Glucosamine 6-phosphate N-acetyltransferase)
- spcs-1 (Signal peptidase complex subunit 1)
